Organism: Homo sapiens
Source: CellMarker 2.0
Tissue: Embryo
Condition: normal

Marker genes (5):
- NT5E (5'-nucleotidase ecto): reported as CD73; experiment (PMID 27656218)
- THY1 (Thy-1 cell surface antigen): reported as CD90; experiment (PMID 27656218)
- ENG (endoglin): experiment (PMID 27656218)
- ANPEP (alanyl aminopeptidase, membrane): reported as CD13; experiment (PMID 27656218)
- CD34 (CD34 molecule): experiment (PMID 27656218)

Cell type: Mesenchymal stem cell, Embryo
Cell Ontology: CL:0000134
Papers: Comparison of Stemness and Gene Expression between Gingiva and Dental Follicles in Children. Stem cells international 2016 (PMID 27656218)
